Organism: Homo sapiens
Source: Harmonizome dataset TargetScan Predicted Conserved microRNA Targets
Set type: microRNA
Association: target gene-microRNA associations predicted using conserved miRNA seed sequences
Measurement: association by computational motif search

Genes (232):
DMRT3, HOXB9, ADGRB3, CCDC91, TAB1, EWSR1, CLK4, HOXB3, PHF21A, MAP2K4, CCDC141, MFAP5, SLC13A3, KCTD14, HMGN1, CYLD, SLC25A33, NR3C1, FLT3, GNA12, USP8, ZSWIM6, CIB4, KCNV2, HMGB3,
CBX4, ARL2BP, MBLAC2, PRKAR1A, ZNRD2, PTDSS1, OSBPL6, SHB, RB1CC1, IL13RA1, CALM1, ZFYVE1, ECM2, CBX8, BEND4, PELI2, RBM41, HNRNPC, TNFRSF19, GTF3C2, OCIAD1, MIPOL1, SLC33A1, NPL, EMC8,
KCNIP2, TBC1D8B, HSP90AA1, DNAJC21, HIPK1, ANTXR1, SLMAP, WDR4, PIRT, TBR1, JPH4, SLC17A7, SEMA3E, PRMT2, GPAT4, BTRC, EGLN3, SLC1A2, SGCB, GIPC3, SS18, BRINP3, ZNF322, IMPACT, GLRA4,
SORCS1, ST6GAL2, MFRP, PCYT1B, CREBRF, UST, NRIP3, ARID4A, CCND1, CS, ZFP36L1, KCNH1, FMO2, DIRAS1, GRIK3, BCL6B, INSM2, DIRAS2, DDX21, SH3GLB1, NMT2, KLF15, ENY2, BRPF3, CELF2,
CR1, FBXL7, TEAD1, PTPRN, H3-3B, TENM4, TJAP1, RAB9A, SMU1, ZC3H7B, SULF1, ZCCHC2, FICD, SMAD2, LRRC2, KMT2A, RORA, BPTF, ZNF654, RBM14, ATP1B3, UGDH, PRRC2C, CELF1, PPP2R1A,
PTGER3, AFF1, NDFIP1, SPATA6, SP3, TULP4, MEF2D, LRP11, GRM5, TERF2IP, PAK4, NANOS1, SMC1A, PAFAH1B1, SLAIN2, UBE2QL1, CCNL2, PNMA8A, ZKSCAN5, KCNQ3, CDH8, SYT12, C1QTNF6, AKAP12, CCNK,
SOX5, ST8SIA1, ZNF275, NAP1L4, MSRB3, ADARB1, KCNJ14, DDIT4, TBL1X, GRSF1, APPBP2, UNC13C, RANBP17, EIF5A2, CHGA, METTL4, LSMEM2, COL5A2, PIK3AP1, SMAD4, SSTR2, MYO6, WTAP, LSM8, TET3,
UNC5C, NMNAT2, LRRC19, PTGS1, VAT1L, IFT140, CACNA1C, MARCHF5, KBTBD11, CYBRD1, PIK3CD, BCL11A, TXLNG, KLF12, GATAD1, SLC31A1, ZNF48, ZNF518B, ARNT2, TOMM40L, NFE2L1, COL19A1, USP47, INO80D, AK4,
CCDC50, TFDP2, SNX1, RUNX1T1, AGPS, ZNHIT6, TRMT9B, HIPK2, RD3, LPP, SHANK2, ZXDC, BCL2L2, ZKSCAN2, DCAF10, SIK2, SLC9A8, STRN, HIF3A, CREB1, ACVR1C, KPNA1, IL21R, DUSP4, NPTX1,
ZC3H12B, ARHGEF37, PRELP, AQP2, ZNF704, MLEC, KSR2

Set: hsa-miR-526a
Link: http://www.targetscan.org/cgi-bin/targetscan/vert_70/targetscan.cgi?mirg=hsa-miR-526a
